Organism: Homo sapiens
Source: Probes & Drugs

Targets (15):
- ADRA2A (adrenoceptor alpha 2A): biochemical pActivity 5.12
- CHRM1 (cholinergic receptor muscarinic 1): cellular pActivity 4.62
- CHRM2 (cholinergic receptor muscarinic 2): biochemical pActivity 5.38
- DRD1 (dopamine receptor D1): biochemical pActivity 4.56
- HRH3 (histamine receptor H3): biochemical pActivity 5.24
- HTR1A (5-hydroxytryptamine receptor 1A): agonist, partial agonist; biochemical pActivity 7.4
- HTR1B (5-hydroxytryptamine receptor 1B): agonist, partial agonist; biochemical pActivity 8.25
- HTR1D (5-hydroxytryptamine receptor 1D): agonist; biochemical pActivity 9.0
- HTR1E (5-hydroxytryptamine receptor 1E): agonist, modulator; biochemical pActivity 7.2
- HTR1F (5-hydroxytryptamine receptor 1F): agonist; biochemical pActivity 8.0; drug target
- HTR2B (5-hydroxytryptamine receptor 2B): modulator
- HTR7 (5-hydroxytryptamine receptor 7): modulator
- OPRM1 (opioid receptor mu 1): biochemical pActivity 5.1
- SLC6A2 (solute carrier family 6 member 2): biochemical pActivity 4.75
- SLC6A3 (solute carrier family 6 member 3): biochemical pActivity 4.58

Compound: ELETRIPTAN
